# SM1L.aa

Organism: Caenorhabditis elegans
Source: WormBase anatomy annotations

post-embryonic cell of pedigree SM1L.aa

Genes expressed here (1):
- dig-1 (Mesocentin): WBPaper00028377

Identifier: WBbt:0007285
Parent terms: is a post-embryonic cell
